Organism: Homo sapiens
Source: Gene Ontology annotations
Aspect: biological process
Evidence codes: IBA biological aspect of ancestor; IDA direct assay; IEA electronic annotation; IMP mutant phenotype; ISS sequence or structural similarity; TAS traceable author statement

Genes annotated directly (14):
- SMDT1 (single-pass membrane protein with aspartate rich tail 1): involved in, IMP PMID:24231807; IMP PMID:27099988; IMP PMID:27642048
- MCUR1: involved in, IMP PMID:23178883; IMP PMID:26445506; IMP PMID:27184846
- MICU2: involved in, IDA PMID:24560927; IEA
- LETM2 (leucine zipper and EF-hand containing transmembrane protein 2): involved in, IBA
- MICU1: involved in, IMP PMID:23101630; IDA PMID:24560927; IMP PMID:27099988; IEA
- PMPCB (peptidase, mitochondrial processing subunit beta): involved in, TAS
- MCU: involved in, IMP PMID:21685886; IDA PMID:21685888; IMP PMID:23755363; IDA PMID:24560927; 1 more
- GHITM (growth hormone inducible transmembrane protein): involved in, IMP PMID:35912435
- LETM1 (leucine zipper and EF-hand containing transmembrane protein 1): involved in, IDA PMID:19797662; IMP PMID:32139798; IBA; IEA
- MICU3: involved in, IEA
- SLC8A3 (solute carrier family 8 member A3): involved in, ISS; IEA
- SLC25A23 (solute carrier family 25 member 23): involved in, IMP PMID:24430870; IBA
- MCUB: involved in, ISS
- SLC8B1 (solute carrier family 8 member B1): acts upstream of or within, IMP PMID:20018762 | involved in, IDA PMID:23056385; IDA PMID:24898248; TAS

Further genes annotated to more specific terms (6):
MAIP1, TMEM65, VDAC1, AFG3L2, ITPR1, HSPA9

GO term: mitochondrial calcium ion transmembrane transport
The process in which a calcium ion (Ca2+) is transported across a mitochondrial membrane, into or out of the mitochondrion.
Identifier: GO:0006851
Synonyms: mitochondrial calcium transport
Parent terms: is a calcium ion transmembrane transport
Child terms with annotated genes: calcium import into the mitochondrion (13); calcium export from the mitochondrion (4)
